Osteoblast, Bone
Homo sapiens, CellMarker 2.0

Cell Ontology: CL:0000062
Papers: CD90 (Thy-1)-positive selection enhances osteogenic capacity of human adipose-derived stromal cells. Tissue engineering. Part A 2012 (PMID 23216074)
Tissue: Bone
Condition: normal

Marker genes (33):
- Additional GABA Compounds: company (PMID )
- ALCAM (activated leukocyte cell adhesion molecule): reported as CD166; company (PMID )
- Calcitonin and Related Receptor Agonists: company (PMID )
- Calcitonin and Related Receptor Antagonists: company (PMID )
- Calcitonin R: company (PMID )
- CD44 (CD44 molecule (IN blood group)): company (PMID )
- CD45RO: company (PMID )
- DCSTAMP (dendrocyte expressed seven transmembrane protein): company (PMID )
- DLX5 (distal-less homeobox 5): company (PMID )
- EBF2 (EBF transcription factor 2): company (PMID )
- ENG (endoglin): experiment (PMID 23216074)
- GABA B Receptor Compounds: company (PMID )
- GABA Transporter Inhibitors: company (PMID )
- GABA-B R1: company (PMID )
- GABA-B Receptor Agonists: company (PMID )
- GABA-B Receptor Antagonists: company (PMID )
- GABA-B Receptor Modulators: company (PMID )
- ITGAV (integrin subunit alpha V): reported as CD51; company (PMID )
- NFIL3 (nuclear factor, interleukin 3 regulated): reported as E4BP4; company (PMID )
- NT5E (5'-nucleotidase ecto): reported as CD73; company (PMID )
- OCSTAMP (osteoclast stimulatory transmembrane protein): reported as OC-STAMP; company (PMID )
- OSCAR (osteoclast associated Ig-like receptor): company (PMID )
- PTH1R (parathyroid hormone 1 receptor): company (PMID )
- PTPRC (protein tyrosine phosphatase receptor type C): company (PMID )
- RUNX2 (RUNX family transcription factor 2): company (PMID )
- SP7 (Sp7 transcription factor): company (PMID )
- TBX2 (T-box transcription factor 2): company (PMID )
- TBX3 (T-box transcription factor 3): company (PMID )
- TBX5 (T-box transcription factor 5): company (PMID )
- TCIRG1 (T cell immune regulator 1, ATPase H+ transporting V0 subunit a3): company (PMID )
- THY1 (Thy-1 cell surface antigen): reported as CD90; company (PMID ); experiment (PMID 23216074)
- TNFRSF11A (TNF receptor superfamily member 11a): company (PMID )
- WDR5 (WD repeat domain 5): company (PMID )
